blood microparticle
Sus scrofa, Gene Ontology annotations

A phospholipid microvesicle that is derived from any of several cell types, such as platelets, blood cells, endothelial cells, or others, and contains membrane receptors as well as other proteins characteristic of the parental cell. Microparticles are heterogeneous in size, and are characterized as microvesicles free of nucleic acids.

Identifier: GO:0072562
Synonyms: cell membrane microparticle
Parent terms: is a cellular anatomical structure; part of extracellular region
Child terms with annotated genes: endothelial microparticle (2)
Aspect: cellular component
Evidence codes: IBA biological aspect of ancestor; ISS sequence or structural similarity

Genes annotated directly (4):
- C1R (complement C1r): is active in, IBA
- C1RL (complement C1r subcomponent like): is active in, IBA
- HP (haptoglobin): is active in, IBA
- TGFB1 (transforming growth factor beta 1): located in, ISS

Further genes annotated to more specific terms (2):
ANXA5, ENG
